Organism: Homo sapiens
Source: Harmonizome dataset Pathway Commons Protein-Protein Interactions
Set type: interacting protein
Association: protein-protein associations from low-throughput or high-throughput protein-protein interaction data
Measurement: association by data aggregation

Genes (432):
ILK, SLC25A11, PELO, ACOT8, FANCD2, SMC3, ECPAS, TRABD, YWHAG, SACM1L, XPO1, ARFGEF2, ERC1, PARVA, TBCD, SDF2L1, CDK19, GLUD1, RAB5B, USP7, TRIM28, MGME1, ELOC, SLC2A1, RAB2A,
HSPD1, RCN2, PPP2R5E, STT3B, CCT3, TNPO1, CCT7, ATP5PO, RTN4, SSR1, AGPS, OSGEP, COPG2, LRRC59, ACSL3, SCCPDH, TUBA1B, MTX1, MAT2A, STUB1, GANAB, GDPD1, ATP1B3, SCFD1, PSMC6,
AIFM1, POLDIP2, RPL13, HYOU1, TM9SF4, CYP51A1, RAB7A, HIGD1A, SDF4, RSU1, NDUFS3, RPS27, HECTD1, ADRM1, SLC25A33, RPN2, STT3A, PNKD, FKBP8, SLC25A5, NDUFA8, NIPSNAP1, SLC25A4, VDAC1, SLC16A1,
CCT6A, DYNC1H1, MED8, PGRMC1, XPO5, SRP68, DNAJA2, SLC25A21, PSMC5, MLF2, UBE2S, DYNC1I2, HSPA8, SLC39A7, HAUS5, RUVBL2, MAD2L1, MED15, CLPX, SLC25A1, DHRS7, HLA-C, SMC4, DHRS7B, IPO7,
HACD3, ZNF568, YWHAE, LMAN2, ATP5F1C, UBC, CLCC1, TTI1, ATR, DDX6, ATP5F1A, SCAMP3, SPAG5, LMBR1, MED27, MARS1, PAN2, PHB2, DARS1, LAGE3, CDIPT, TIMM23, GCN1, TMPO, GTF3C3,
SPTLC1, ATP5PB, KDELR2, COPB1, BCAP31, BAG2, IMPDH2, EPHX1, PTOV1, MTA1, RHBDD2, HNRNPH1, VAT1, NLRX1, SNRPF, RPL18, PSMB2, GATAD2A, SEC61B, CAD, CERS1, CDK12, HSPBP1, WRNIP1, EIF3B,
CLPTM1, ACSL1, TUBB4A, ATAD3A, RPL5, MAGED1, ALDH3A2, XRCC6, RAB8A, HAX1, GTF3C5, AURKB, LONP1, HADHA, APMAP, LRPPRC, TUBA1A, PHGDH, TBC1D15, TMED9, NCLN, RDH13, SF3B3, COPA, SLC3A2,
GCDH, CLPB, RUVBL1, DNAJB1, NDUFS2, RPLP1, COMT, CCDC85C, SEC61A1, ARFGEF1, FANCI, SLC25A3, CEPT1, RPL14, CCT4, YWHAZ, MAGED2, RAB1B, CSTF1, PYCR2, HSPA4L, ATP5MK, HM13, BSG, MDN1,
CANX, ATP5MF, RARS1, CYB5R3, RPL23, RPL29, RAD23B, PI4KA, SLC25A13, PFKP, MED26, GOLGA2, TMED10, B3GNT1, HNRNPM, EMD, RAB11A, DNAJA1, DNAJB11, STAT2, PSMC2, PPP6R3, SLC1A5, HACL2, TUBB3,
TRAP1, AP1G1, PARVB, RDH11, KPNA2, ATXN10, SUCLA2, SDHA, MED24, DYNC1LI1, SSR4, SLC25A22, MAIP1, S100A11, RPL7, LPCAT1, SRPRB, TECR, RFC3, HNRNPF, LARS1, RBBP7, TARS2, SRP72, YWHAQ,
IFIH1, TUBB2B, EPRS1, NUCLEOLIN, RAB6A, MTHFD2, UBE3C, PTGES2, DNAJA4, TOMM22, RAB4A, RPL21, PCBP2, PHB1, YWHAB, FAF2, PPP6C, MED23, ASPH, ESYT2, MOGS, TOMM70, PRKAR2A, SPTLC2, XPOT,
AFG3L2, VKORC1, HEATR1, IRS4, POLR2B, RPL24, NME2, ESYT1, GTF3C1, COXFA4, SEC22B, PTPN1, ATP1A1, ATP2A2, TUBB4B, MTA2, CLN6, ATP5F1B, RPL6, CIP2A, SLC25A12, STIP1, SLC25A6, CFL1, TCP1,
ABCE1, AKAP8L, FOXK2, ERP44, NOP58, ACACA, HSPA4, RPL31, NUP205, KLHDC2, MED13, STAT3, DNAJB12, CCT5, RAF1, PPP2CA, PRKDC, SLC25A19, HSPH1, TOR1AIP1, DHCR7, MED13L, ACSL4, RPS7, NTPCR,
DDB1, VIM, MED16, FAR1, HSD17B12, SMC1A, EIF3I, ATAD3B, TIMM50, CNNM3, PPP2R5C, COPB2, PSMD1, TMX1, DDOST, ALG1, AUP1, DPM1, MBD3, IMMT, TUBA1C, CLPP, LIMS2, MTDH, SLC25A10,
GNPAT, TMEM161A, CCNC, RHOT2, UNC45A, TUBB6, MED12, POLR2A, EIF3H, MED9, TRIP13, MED29, DDX20, STAT1, NOMO1, RHOT1, RAB14, FDFT1, PSMD3, CCT8, TUFM, CDC42EP1, EEF2, WDR6, TMEM33,
HTT, DYNC1LI2, NSDHL, RAI14, GTF3C6, NUP93, TRAF6, CCT2, VAC14, MED14, ARL8B, RAB5C, CDK20, TP53, SCO2, TIMMDC1, MED4, MED17, THOC2, RBBP4, PGRMC2, PIKFYVE, LZTR1, VCP, LETM1,
CHD4, LIMS1, SLC7A5, TFRC, NUP210, PPT1, SSR3, RPL3, IPO8, AGK, TIMM13, FASN, OSBPL8, YME1L1, FOXK1, MON2, MED25, GPAT4, RPLP0, MICOS13, POLR2H, IARS1, PRPF8, HUWE1, HSPA1B,
CAPRIN1, ATP2B4, VHL, RPN1, LYPLAL1, PGAM5, MED20

Gene set: TRAFD1
TRAF-type zinc finger domain containing 1. The innate immune system confers host defense against viral and microbial infection, and TRAFD1 is a negative feedback regulator that controls excessive immune responses (Sanada et al., 2008 [PubMed 18849341]).[supplied by OMIM, Dec 2009] (NCBI Entrez Gene Database, 10906)
Link: http://www.ncbi.nlm.nih.gov/gene/10906
